catecholamine catabolic process
Danio rerio, Gene Ontology annotations

The chemical reactions and pathways resulting in the breakdown of any of a group of physiologically important biogenic amines that possess a catechol (3,4-dihydroxyphenyl) nucleus and are derivatives of 3,4-dihydroxyphenylethylamine.

Identifier: GO:0042424
Synonyms: catecholamine breakdown; catecholamine catabolism; catecholamine degradation
Parent terms: is a catecholamine metabolic process; is a catechol-containing compound catabolic process; is a biogenic amine catabolic process
Aspect: biological process
Evidence codes: IBA biological aspect of ancestor; ISS sequence or structural similarity

Genes annotated directly (3):
- comta (catechol-O-methyltransferase a): involved in, IBA
- comtb (catechol-O-methyltransferase b): involved in, IBA
- tomt (transmembrane O-methyltransferase): involved in, ISS; IBA
